Organism: Homo sapiens
Source: miEAA, miRTarBase mature

microRNAs (1):
hsa-miR-7-5p

microRNA set: WDR45
